# GABRG2

Organism: Homo sapiens
Source: miEAA, miRTarBase mature

microRNAs (23):
hsa-miR-1470 hsa-miR-7110-3p hsa-miR-4778-3p hsa-miR-136-5p hsa-miR-6817-3p hsa-miR-374b-5p hsa-miR-6731-3p hsa-miR-7159-3p hsa-miR-374a-5p hsa-miR-627-3p hsa-miR-6873-3p hsa-miR-26a-2-3p hsa-miR-4667-3p hsa-miR-4639-3p hsa-miR-6515-3p hsa-miR-26a-1-3p hsa-miR-1236-3p hsa-miR-4469 hsa-miR-6792-3p hsa-miR-500a-5p hsa-miR-6777-3p hsa-miR-4691-5p hsa-miR-6749-3p
